# synaptonemal complex organization

Organism: Sus scrofa
Source: Gene Ontology annotations
Aspect: biological process
Evidence codes: IEA electronic annotation

A process that is carried out at the cellular level which results in the assembly, arrangement of constituent parts, or disassembly of a synaptonemal complex. A synaptonemal complex is a proteinaceous scaffold formed between homologous chromosomes during meiosis.

Genes annotated directly (3):
- SYCE1 (synaptonemal complex central element protein 1): involved in, IEA
- FBXO47 (F-box protein 47): involved in, IEA
- SYCE1L (synaptonemal complex central element protein 1 like): involved in, IEA

Further genes annotated to more specific terms (13):
SYCP1, BAG6, HORMAD2, SYCE2, TEX12, SYCE3, SHOC1, C1orf146, TRIP13, TEX11, C1H14orf39, HORMAD1, MEIOC

Identifier: GO:0070193
Synonyms: synaptonemal complex organisation
Parent terms: is a chromosome organization
Child terms with annotated genes: synaptonemal complex assembly (15)
